microRNA set: spinal cord dorsal/ventral patterning (GO:0021513)
Species: Mus musculus
Database: miEAA, GO Annotations indirect mature

microRNAs (30):
mmu-miR-1195 mmu-miR-1264-3p mmu-miR-126a-5p mmu-miR-17-5p mmu-miR-181a-5p mmu-miR-186-5p mmu-miR-1912-3p mmu-miR-1930-5p mmu-miR-1950 mmu-miR-210-3p mmu-miR-3059-5p mmu-miR-3089-5p mmu-miR-324-3p mmu-miR-337-3p mmu-miR-340-5p mmu-miR-344d-3p mmu-miR-344e-3p mmu-miR-370-3p mmu-miR-3963 mmu-miR-410-3p mmu-miR-425-5p mmu-miR-448-5p mmu-miR-470-5p mmu-miR-669a-3-3p mmu-miR-669a-3p
mmu-miR-669o-3p mmu-miR-686 mmu-miR-687 mmu-miR-691 mmu-miR-9-5p
